Mephenytoin
Homo sapiens, Harmonizome dataset CTD Gene-Chemical Interactions

Link: http://ctdbase.org/detail.go?type=chem&acc=D008617
Set type: chemical
Association: gene-chemical associations by manual literature curation
Measurement: association by literature curation

Genes (8):
NR1I2, CYP1B1, CYP3A4, CYP2E1, CYP2C19, CYP2C9, GH1, CYP2B6
